Relations of Homo sapiens GFPT2 in MSigDB transcription factor motif sets, through Pathway Commons

GFPT2 has its expression controlled by ESR1; ESRRA; LEF1; NKX2-1; SP1; SRF; ZBTB18.